Sox4
Mus musculus, miEAA, miRTarBase mature

microRNAs (7):
mmu-miR-122-5p mmu-miR-132-3p mmu-miR-29b-1-5p mmu-miR-30e-5p mmu-miR-340-5p mmu-miR-34b-5p mmu-miR-362-5p
